microRNA set: CCR2
Species: Homo sapiens
Database: miEAA, miRTarBase mature

microRNAs (10):
hsa-miR-214-5p hsa-miR-335-5p hsa-miR-4539 hsa-miR-4633-5p hsa-miR-4680-5p hsa-miR-532-5p hsa-miR-618 hsa-miR-6514-3p hsa-miR-6811-3p hsa-miR-744-3p
